Organism: Homo sapiens
Source: miEAA, NPInter mature

microRNAs (1):
hsa-miR-136-3p

microRNA set: RP11-203B7.2
